# chromosomal deletion syndrome

Organism: Drosophila melanogaster
Source: Alliance of Genome Resources disease annotations

A chromosomal disease that has material basis in partial deletion of chromosomes.

Associated genes (1):
- CG11035 (uncharacterized protein): implicated, CEA (P{KK101201}unspecified) PMID:32579612

Further genes annotated to more specific terms (107):
RfC4 Cyfip CG8545 mEFTu1 RfC3 MED15 Dph1 CG5550 nsl1 Ube3a UQCR-C2 Pis ASPP Es2 CG10903 Cbp20 Trpm sfl Atx2 CG3808 CG7512 Dcr-1 pk 14-3-3epsilon tsu
Sin3A CG8888 Hk LIMK1 Trxr1 Fmo-2 G9a Asph Doc3 slgA lgs Crk Pi4KIIIalpha CG10465 rl Mnt Ufd1 fz3 CG14182 jumu dve Prosap Lis-1 Rph Tao
eIF4H1 Tango2 SIDL coro dsh Cdc45 Klp68D Pp4-19C mbc Tsf2 Unc-76 Fsn nej dlg1 grn RpS14b Lnk mRpL40 shu Nsun5 PlexB Src42A Hira CG5098 RpS14a
CG10947 nudE org-1 Ypel toy CG17841 cas Ald1 p120ctn CG15528 CG3862 Aatf Trxr2 tkv mRpL15 CG31431 CLIP-190 enok esn pasha NfI sog sea spel1 Letm1
Polr3E ACC eIF4H2 Sox100B NSD Pa1 CG6836

Identifier: DOID:0060388
Synonyms: chromosome deletion syndrome
Parent terms: is a syndrome; is a Chromosome Deletion
Child terms with annotated genes: Wolf-Hirschhorn syndrome (3); Koolen de Vries syndrome (1); Kleefstra syndrome 1 (1); chromosome 10q23 deletion syndrome (1); chromosome 15q11.2 deletion syndrome (2); chromosome 15q13.3 microdeletion syndrome (1); chromosome 15q24 deletion syndrome (1); chromosome 16p11.2 deletion syndrome, 220-kb (1); chromosome 16p12.1 deletion syndrome (3); chromosome 17q12 deletion syndrome (3); NFIA-related disorder (1); chromosome 1p36 deletion syndrome (3); chromosome 1q21.1 deletion syndrome (2); chromosome 1q41-q42 deletion syndrome (1); chromosome 3q29 microdeletion syndrome (6); SATB2-associated syndrome (1); Miller-Dieker lissencephaly syndrome (4); Smith-Magenis syndrome (1); hypotonia-cystinuria syndrome (1); hypoparathyroidism-deafness-renal disease syndrome (1); hereditary nonpolyposis colorectal cancer type 8 (1); chromosome 16p11.2 deletion syndrome, 593-kb (16); Phelan-McDermid syndrome (2); chromosome 5q deletion syndrome (2); Jacobsen Syndrome (1); 46,XY sex reversal 10 (1); thrombocytopenia-absent radius syndrome (1); Williams-Beuren syndrome (15); Rubinstein-Taybi syndrome (2); 22q11 Deletion Syndrome (30); Chromosome 11p Deletion Syndrome (1)
